Gene list: PMC7450072-41598 2020 71096 MOESM1 ESM.xlsx-Table3 SS Vs AA MP-Gene TEAD1
Species: Homo sapiens
Database: Enrichr library Rummagene transcription factors
Study: PMC7450072
Set type: gene sets mined from supplementary tables of open-access papers
Resource: https://rummagene.com/

Genes (337):
A1BG, A2M, ABCB6, ABCC4, ABCG2, ACHE, ACLY, ACO2, ACTA1, ACTB, ACTBL2, ACTG2, ACTN1, ACTR3, ADD1, ADD2, AHCY, AHRR, AK9, ALAD, ALB, ALDH16A1, ALDH1A1, ALDOA, ALDOC,
ANK1, ANK3, ANXA1, ANXA11, ANXA3, ANXA6, AP2A2, APEH, APOA1, APOB, APOH, ARHGDIB, ARHGEF10, ARL6IP5, ATIC, ATP1A1, ATP2A3, ATP2B1, ATP2B4, ATP5F1A, ATP5F1B, ATXN1L, BCAM, BLVRB, BPI,
BSG, C1QC, C3, C4A, C4B, C4B_2, CA1, CA2, CAD, CAMP, CAND1, CANX, CAP1, CAPN1, CAPN5, CAPZA1, CAT, CCT2, CCT3, CCT5, CCT6A, CCT8, CD44, CD47, CD59,
CEP192, CFB, CFL1, CHIT1, CKAP4, CLIC1, CLTC, COL22A1, COL25A1, COL7A1, CORO1A, CORO1C, CP, CPOX, CPT1C, CRHR2, CTSG, CYBRD1, DAAM1, DIP2A, DLD, DMTN, DOCK8, EEF1G, ELANE,
EMD, EMILIN1, ENDOD1, ENO1, EPB41, EPB41L2, EPB41L3, EPB42, EPX, ERMAP, ESYT1, F13A1, F5, FASN, FBXO7, FERMT3, FGA, FGB, FGG, FH, FLNA, FLNB, FLOT1, FLOT2, FN1,
FNDC1, G6PD, GANAB, GAPDH, GDI2, GLIPR2, GNA13, GNAI2, GNAQ, GNAZ, GNB3, GP1BA, GP1BB, GP9, GSN, GSR, H2AZ1, H2BC13, HADHA, HBA1, HBA2, HBB, HBD, HBG1, HBG2,
HBZ, HCFC2, HK1, HP, HPR, HPX, HRAS, HRG, HRNR, HSP90AA1, HSP90AA4P, HSP90B1, HSP90B2P, HSPA1A, HSPA1L, HSPA5, HSPA8, HSPA9, HSPD1, IDH2, IPO5, ITGA2B, ITGAM, ITGB3, ITIH1,
ITIH2, KEL, KIAA0753, KRT1, KRT10, KRT14, KRT16, KRT17, KRT19, KRT2, KRT4, KRT5, KRT6A, KRT6B, KRT6C, KRT73, KRT77, KRT9, LCN2, LCP1, LDHA, LDHB, LMTK3, LTF, LYN,
LYSMD4, MAGI2, MDH2, MMP8, MMP9, MPO, MPP1, MSN, MYH10, MYH14, MYH9, NCEH1, NOTCH4, OXSR1, PARD3, PARVB, PDCD6IP, PDIA3, PDIA6, PFN1, PGK1, PGLYRP1, PGRMC2, PHB1, PI4K2A,
PIEZO1, PKLR, PKM, PLEK, PLG, PNP, PNPLA6, POLR3B, PRDX2, PRDX3, PRDX6, PRKAR1A, PRPS1, PRPS2, PRSS1, PRSS2, PRSS3, PRSS3P2, PRTN3, PSMA1, PSMA2, PSMA5, PSMA6, PSMA7, PSMC3,
PSMD3, PTPRC, QSOX1, RAB10, RAB11A, RAB7A, RAB8B, RAN, RAP1B, RAP1BL, RAP2B, RHAG, RHCE, RHD, RIPK4, RNASE2, RNASE3, RNH1, RPN1, RPN2, RUSC2, RYR1, S100A8, SCARA3, SEC22B,
SELENBP1, SEMA7A, SERPINA1, SERPINB1, SERPIND1, SFXN1, SH3BGRL2, SHROOM3, SLC14A1, SLC25A5, SLC29A1, SLC2A1, SLC2A14, SLC2A3, SLC4A1, SNPH, SPTA1, SPTAN1, SPTB, SPTBN1, SPTBN2, SPTBN4, SRC, STEAP3, STOM,
STX7, STXBP2, SURF4, TF, TFRC, TGM3, THBS1, TKT, TLN1, TMEM200A, TMEM263, TMOD1, TNFAIP3, TPI1, TPP2, TRIM59, TTN, TUBA1C, TUBB, UBA1, UBA52, UBR4, UGGT1, UTP20, VCL,
VCP, VDAC1, VDAC2, VDAC3, VPS13C, VTN, WDR1, WDR5, XK, YWHAG, YWHAZ, ZDHHC8
